PMC11083344__F4
Homo sapiens, Harmonizome dataset PFOCR Pathway Figure Associations 2024

BCAR3 in cell cycle progression (Pathway Figure Optical Character Recognition, )

Study: PMC11083344
Link: https://pfocr.wikipathways.org/figures/PMC11083344__F4.html
Set type: pathway
Association: protein-pathway associations extracted from figures in published literature
Measurement: association by literature curation

Genes (8):
- BCAR1 (BCAR1 scaffold protein, Cas family member)
- BCAR3 (BCAR3 adaptor protein, NSP family member)
- CDC42 (cell division cycle 42)
- CDK2 (cyclin dependent kinase 2)
- CDK4 (cyclin dependent kinase 4)
- CDK6 (cyclin dependent kinase 6)
- RHOA (ras homolog family member A)
- SRC (SRC proto-oncogene, non-receptor tyrosine kinase)
